dyspnea
Homo sapiens, Harmonizome dataset HPO Gene-Disease Associations

Difficult or labored breathing. (Human Phenotype Ontology, HP_0002094)

Link: http://compbio.charite.de/hpoweb/showterm?id=HP:0002094
Set type: phenotype
Association: gene-phenotype associations by mapping disease genes to disease phenotypes
Measurement: association by data aggregation

Genes (67):
ABCA3 ACVRL1 ADAMTS13 ALDH7A1 ARX BMPER BMPR2 CASR CAV1 CHAT COA5 COL2A1 COX10 COX14 COX20 COX6B1 CPT2 CRLF1 CSF2RB CSPP1 CYB5R3 DMPK DNA2 DNAAF3 DPM1
DSC2 EIF2AK4 ENG ETFA ETFB ETFDH FASTKD2 FBP1 FGFR1 FGFR2 GAA GBA1 IL1RN ISCU ITGA3 JAK2 JPH2 LYRM4 MGME1 MMAA MMAB MPC1 MRPL3 NAGS NKX2-1
ORC1 ORC6 PET100 PGM1 PIGT PRRX1 SCN5A SFTPA2 SFTPB SFTPC SH2B3 SLC25A1 SLC52A3 SMPD1 SOX9 TACO1 VCL
